microtubule anchoring
Gallus gallus, Gene Ontology annotations

Any process in which a microtubule is maintained in a specific location in a cell.

Identifier: GO:0034453
Parent terms: is a microtubule cytoskeleton organization
Child terms with annotated genes: microtubule anchoring at microtubule organizing center (6)
Aspect: biological process
Evidence codes: IEA electronic annotation

Genes annotated directly: involved in, IEA (9):
GCC2, DAG1, CEP43, BCCIP, LOC417131, PCM1, PEX14, FOPNL, CEP350

Further genes annotated to more specific terms (5):
- BBS4 (Bardet-Biedl syndrome 4)
- BICD1 (BICD cargo adaptor 1)
- BICD2 (BICD cargo adaptor 2)
- MAP1S (microtubule associated protein 1S)
- NIN (ninein)
